BIOCARTA_RAS_PATHWAY
Homo sapiens, MSigDB C2, Enrichment Map gene sets

Genes (17):
- BAD (BCL2 associated agonist of cell death)
- CASP9 (caspase 9)
- CDC42 (cell division cycle 42)
- CHUK (component of inhibitor of nuclear factor kappa B kinase complex)
- FOXO4 (forkhead box O4)
- HRAS (HRas proto-oncogene, GTPase)
- MAP2K1 (mitogen-activated protein kinase kinase 1)
- MAPK3 (mitogen-activated protein kinase 3)
- NFKB1 (nuclear factor kappa B subunit 1)
- PIK3CA (phosphatidylinositol-4,5-bisphosphate 3-kinase catalytic subunit alpha)
- PIK3R1 (phosphoinositide-3-kinase regulatory subunit 1)
- RAC1 (Rac family small GTPase 1)
- RAF1 (Raf-1 proto-oncogene, serine/threonine kinase)
- RALA (RAS like proto-oncogene A)
- RALBP1 (ralA binding protein 1)
- RELA (RELA proto-oncogene, NF-kB subunit)
- RHOA (ras homolog family member A)
